KIAA1704
Homo sapiens, Enrichr library BioPlex 2017

Set type: proteins that physically interact with the named protein or belong to its complex
Resource: http://bioplex.hms.harvard.edu/

Genes (12):
- ARL6IP4 (ARF like GTPase 6 interacting protein 4)
- CDKL5 (cyclin dependent kinase like 5)
- CLK2 (CDC like kinase 2)
- FUOM (fucose mutarotase)
- NKAPD1 (NKAP domain containing 1)
- PIP4K2A (phosphatidylinositol-5-phosphate 4-kinase type 2 alpha)
- PNN (pinin, desmosome associated protein)
- PPIL1 (peptidylprolyl isomerase like 1)
- SNIP1 (Smad nuclear interacting protein 1)
- ZNF311 (zinc finger protein 311)
- ZNF786 (zinc finger protein 786)
- ZNF816 (zinc finger protein 816)
